Nezelof syndrome
Homo sapiens, GenCC gene-disease validity submissions

Identifier: MONDO:0009451

Genes (1):
- FOXN1 (forkhead box N1): supportive (autosomal recessive, Orphanet) PMID:31566583
